Organism: Homo sapiens
Source: Rat Genome Database disease ontology annotations
Evidence codes: ISO sequence orthology

Genes annotated directly (1):
- NOS3 (nitric oxide synthase 3): treatment, ISO PMID:29064425

Further genes annotated to more specific terms (3):
CASP9, PTGER3, PTGER4

Disease: Drug-Induced Enteropathy
Injury of the small intestine caused by any of a variety of drugs involving lesions that may contribute to ulceration.
Identifier: DOID:9009107
Synonyms: Medication-Induced Enteropathy
Parent terms: is a intestinal disease; is a Drug-Related Side Effects and Adverse Reactions
Child terms with annotated genes: NSAID-Enteropathy (3)
